# sulfation (GO:0051923)

Organism: Homo sapiens
Source: miEAA, GO Annotations indirect mature

microRNAs (146):
- hsa-miR-491-3p
- hsa-miR-410-3p
- hsa-miR-206
- hsa-miR-3163
- hsa-miR-7847-3p
- hsa-miR-4643
- hsa-miR-4735-5p
- hsa-miR-6787-3p
- hsa-miR-5580-3p
- hsa-miR-4753-3p
- hsa-miR-3121-5p
- hsa-miR-875-3p
- hsa-miR-3688-5p
- hsa-miR-124-3p
- hsa-miR-1253
- hsa-miR-4266
- hsa-miR-6859-5p
- hsa-miR-3611
- hsa-miR-4646-3p
- hsa-miR-6077
- hsa-miR-1265
- hsa-miR-4693-5p
- hsa-miR-5685
- hsa-miR-613
- hsa-miR-3617-5p
- hsa-miR-135b-3p
- hsa-miR-644a
- hsa-miR-653-3p
- hsa-miR-8082
- hsa-miR-1252-5p
- hsa-miR-6876-5p
- hsa-miR-3134
- hsa-miR-24-3p
- hsa-miR-302f
- hsa-miR-30a-3p
- hsa-miR-6861-5p
- hsa-miR-6847-3p
- hsa-miR-4270
- hsa-miR-372-5p
- hsa-miR-30d-3p
- hsa-miR-7845-5p
- hsa-miR-3622b-5p
- hsa-miR-340-5p
- hsa-miR-548as-3p
- hsa-miR-1272
- hsa-miR-371a-5p
- hsa-miR-5000-3p
- hsa-miR-4434
- hsa-miR-5703
- hsa-miR-195-3p
- hsa-miR-4441
- hsa-miR-339-5p
- hsa-miR-4802-3p
- hsa-miR-6818-3p
- hsa-miR-2681-3p
- hsa-miR-8083
- hsa-miR-382-3p
- hsa-miR-371b-5p
- hsa-miR-514b-5p
- hsa-miR-3135b
- hsa-miR-3914
- hsa-miR-335-3p
- hsa-miR-3944-5p
- hsa-miR-6809-3p
- hsa-miR-7852-3p
- hsa-miR-143-5p
- hsa-miR-4491
- hsa-miR-769-3p
- hsa-miR-1287-5p
- hsa-miR-96-3p
- hsa-miR-190a-3p
- hsa-miR-624-3p
- hsa-miR-641
- hsa-miR-3125
- hsa-miR-1277-5p
- hsa-miR-199a-5p
- hsa-miR-3662
- hsa-miR-3159
- hsa-miR-450b-3p
- hsa-miR-4529-5p
- hsa-miR-6888-5p
- hsa-miR-3916
- hsa-miR-130b-5p
- hsa-miR-3674
- hsa-miR-4289
- hsa-miR-4302
- hsa-miR-4713-3p
- hsa-miR-6833-5p
- hsa-miR-493-5p
- hsa-miR-490-5p
- hsa-miR-6509-5p
- hsa-miR-891a-3p
- hsa-miR-373-5p
- hsa-miR-26b-5p
- hsa-miR-4433b-5p
- hsa-miR-4690-3p
- hsa-miR-638
- hsa-miR-7-5p
- hsa-miR-3668
- hsa-miR-186-3p
- hsa-miR-18a-3p
- hsa-miR-3682-5p
- hsa-miR-6771-3p
- hsa-miR-3190-3p
- hsa-miR-4678
- hsa-miR-4768-5p
- hsa-miR-631
- hsa-miR-7154-5p
- hsa-miR-6757-5p
- hsa-miR-539-5p
- hsa-miR-4752
- hsa-miR-513b-5p
- hsa-miR-6832-3p
- hsa-miR-3187-3p
- hsa-miR-4436a
- hsa-miR-8060
- hsa-miR-6833-3p
- hsa-miR-1206
- hsa-miR-4764-5p
- hsa-miR-4476
- hsa-miR-335-5p
- hsa-miR-211-3p
- hsa-miR-506-5p
- hsa-miR-5011-5p
- hsa-miR-670-3p
- hsa-miR-331-5p
- hsa-miR-4534
- hsa-miR-4516
- hsa-miR-1-3p
- hsa-miR-892a
- hsa-miR-5191
- hsa-miR-4531
- hsa-miR-885-5p
- hsa-miR-6809-5p
- hsa-miR-4318
- hsa-miR-7156-3p
- hsa-miR-30e-3p
- hsa-miR-3977
- hsa-miR-616-5p
- hsa-miR-6516-3p
- hsa-miR-7849-3p
- hsa-miR-5681b
- hsa-miR-513c-5p
- hsa-miR-16-2-3p
- hsa-miR-4657
- hsa-miR-6754-5p
